Organism: Homo sapiens
Source: Harmonizome dataset TargetScan Predicted Nonconserved microRNA Targets
Set type: microRNA
Association: target gene-microRNA associations predicted using nonconserved miRNA seed sequences
Measurement: association by computational motif search

Genes (247):
FGG SYT15 UGT2A3 KRTAP20-3 CDKL3 SLC35A3 MEGF6 GOLGA6A GOLGA6B GRIA4 FRMD6 BID ALDH5A1 KIF16B COL15A1 SVIL AIRIM YME1L1 SP110 ZNF564 SLAIN2 TOGARAM1 GPD2 GNB4 NAALADL2
SCRN1 FRA10AC1 CENPE PPBP MRPL20 CYP20A1 ZBTB1 ETS2 ADH1B RFWD3 SYNPO2 MIR646HG SLC23A2 ZFHX4 SERPINB7 COPS3 SAMSN1 FERMT1 PABIR3 PABPC5 IAH1 FAM241A PTGER3 FUCA1 TRHDE
GRIP1 LRRC58 SRSF2 HEBP2 NDUFAF4 KCNA5 SOX14 ALDH18A1 DIRAS2 ADAMTS9 CEP43 OSTC GCC1 FMO5 ARHGEF35 RNF144B SNX5 AFDN SLC6A20 PALLD RNF125 GOLGA6D HEATR5A IMMP2L PTHLH
ZFAND1 RUNX2 TG ZNF660 MYO6 RPL10 CCNL1 KIRREL3 AP1S2 BTN2A2 MAP7D3 LHFPL3 PABIR2 NAA25 HAUS2 DNAJC10 OTUD6B MEDAG PCDHB10 LMO2 GPM6B DNAJC6 LYRM2 ZNF664-RFLNA PSME4
UQCRQ GRAP2 BAG4 RFLNA TSPYL5 DNAJB9 SPTLC1 ARPP19 RBMY1F HNRNPLL CDC73 ZNF655 GCM2 RBMY1J PGM5 ABAT TBC1D8B ZSCAN4 TRDMT1 AKAIN1 ZNF813 ZNF711 MATN3 RBMY1B RBMY1E
RBMY1D FERMT2 MALL POGZ RBMY1A1 MMEL1 SCAMP1 AK7 LSM11 STC1 THEMIS IL33 EIF2S2 EIF5A2 MMGT1 NYAP2 BRWD3 TMEM217 BAZ1A CD1C RAPGEF6 CNOT11 RBBP9 PCDHA4 KIAA0040
PCDHA2 PCDHA6 PCDHA1 PCDHA3 PCDHA5 PCDHA8 CSN1S1 PCDHAC1 PSG1 PYROXD1 RNF103 MRPL35 KTI12 PCDHA10 PCDHA11 PCDHA12 PCDHA13 CLIP1 PCM1 BBS2 STAM PCDHA9 PCDHAC2 BMP2 LRRC57
PCDHA7 SAP30L EXOC2 MAPK14 COL5A2 UBE2B DGKI CDC7 TSHR SUN1 NDUFV3 MAPK9 FRMD7 NEK1 CRBN PLXDC1 POU4F2 ANKIB1 FYTTD1 AQP1 CIAO2A ZBTB38 BBIP1 AP3S1 AGFG1
CRISP3 EXTL2 FEZ1 COG5 YTHDC1 ERH LSAMP LGALSL ACSM2A MYL1 PSMA2 TIA1 BHMT CHMP3 TRAF6 PTPN2 ABCA1 STC2 DENND1B RNF103-CHMP3 PRDM4 TMSB4Y ERLIN2 TMEM161B RNASE11
ABCB5 DCLK1 CAPZA1 ALS2 ZNF491 KLRG1 SLC30A9 ZNF449 TXNDC16 LTBP1 APOL6 ZNF561-AS1 TTC17 TMEM38B LRRC8C DISC1 ARL6IP6 RAB11FIP2 EFNB2 SLC10A4 DEFB118 SUPT16H

Set: hsa-miR-3935
Link: http://www.targetscan.org/cgi-bin/targetscan/vert_70/targetscan.cgi?mirg=hsa-miR-3935
